# HP_GLYCOSURIA

Organism: Homo sapiens
Source: MSigDB 2026.2.Hs, Human Phenotype Ontology

Glycosuria. An increased concentration of glucose in the urine. [HPO_CONTRIBUTOR:gcarletti]

Members (54):
NDUFAF6, CTNS, CEL, ABCC8, MT-TN, LMNA, NSMCE2, KCNJ11, COA8, ALDOB, SLC5A1, WAS, HNF1A, HNF1B, COX6B1, GATM, PDX1, CLCN5, FAN1, MT-TS1, SCO1, COX15, APPL1, NEUROD1, PAX2,
PAX4, IFT140, TRMT5, SLC16A12, FASTKD2, SURF1, PBX1, HNF4A, VIPAS39, STAT3, KLF11, ATP7B, SLC34A1, RRM2B, PIGA, TACO1, GCK, BLK, ETFDH, SLC2A2, GYS2, INS, COX10, ETFA, EHHADH,
GATA6, SCO2, ETFB, SLC5A2

Exact source: HP:0003076
